Term: ICD10:E310
Species: Homo sapiens
Database: DISEASES (Jensen lab), knowledge channel; confidence from 1 to 5

Genes annotated directly (1):
- AIRE (autoimmune regulator): confidence 5, MedlinePlus
